# heparan sulfate 2-sulfotransferase activity

Organism: Drosophila melanogaster
Source: Gene Ontology annotations
Aspect: molecular function
Evidence codes: IBA biological aspect of ancestor; IDA direct assay; IEA electronic annotation

Catalysis of the reaction: 3'-phosphoadenosine 5'-phosphosulfate + heparan sulfate = adenosine 3',5'-bisphosphate + heparan sulfate 2-O-sulfate; results in 2-O-sulfation of iduronic acid residues in heparan sulfate.

Genes annotated directly (1):
- Hs2st (Heparan sulfate 2-O-sulfotransferase): enables, IDA PMID:16966419; IDA PMID:17227754; IBA; IEA

Identifier: GO:0004394
Synonyms: heparan sulfate 2-O-sulfotransferase activity; heparan-sulfate 2-O-sulphotransferase activity
Parent terms: is a heparan sulfate sulfotransferase activity
